Relations of Homo sapiens FGF1 in curated interaction databases, through Pathway Commons

FGF1 interacts with ATF2 (BIND) [PMID 15546613]; C10orf71 (BioGRID) [PMID 33961781]; CDC6 (BIND) [PMID 16109380]; CLDN10 (IntAct/BioGRID) [PMID 26186194, 28514442, 33961781]; CSNK2A1 (BIND/BioGRID/HPRD) [PMID 12145206, 15893730]; CSNK2A2 (BioGRID/HPRD) [PMID 12145206]; CSNK2B (BIND/BioGRID/HPRD) [PMID 12145206, 15893730]; CTDP1 (BIND) [PMID 15893730]; DR1 (BIND) [PMID 15893730]; DRAP1 (BIND) [PMID 15893730]; E2F1 (BIND) [PMID 15706352]; E2F2 (BIND) [PMID 15706352]; E2F3 (BIND) [PMID 15706352]; E2F4 (BIND) [PMID 11799067, 15525513, 15706352, 15782160]; EGFLAM (IntAct/BioGRID) [PMID 26186194, 28514442, 33961781]; ERCC3 (BIND) [PMID 15893730]; EXOSC5 (BioGRID) [PMID 33961781]; FARP1 (BioGRID) [PMID 33961781]; FGFBP1 (BioGRID/HPRD) [PMID 11509569]; FGFR1 (BIND/IntAct/DIP/BioGRID/HPRD) [PMID 1309595, 1383494, 1697263, 1709094, 1722683, 7730326 and 18 more]; FGFR2 (BIND/IntAct/DIP/BioGRID/HPRD) [PMID 1697263, 7499435, 8576175, 8663044, 9700203, 10339576 and 7 more]; FGFR3 (BIND/IntAct/DIP/BioGRID/HPRD) [PMID 8576175, 9045692, 10574949, 14613973, 14732692, 22244757 and 1 more]; FGFR4 (IntAct/DIP/BioGRID/HPRD) [PMID 1709094, 7680645, 10336501, 10736564, 11714710, 25241761 and 1 more]; FIBP (BioGRID/HPRD) [PMID 9806903]; FOXM1 (BIND) [PMID 15654331].
FGF1 interacts with GPC1 (IntAct/BioGRID) [PMID 26186194, 28514442, 33961781]; GPC3 (IntAct/BioGRID) [PMID 28514442, 33961781]; GPC4 (BioGRID) [PMID 33961781]; GPC6 (BioGRID) [PMID 26186194]; GSE1 (IntAct/BioGRID) [PMID 26186194, 28514442, 33961781]; GTF2F1 (BIND) [PMID 15893730]; GTF2IRD1 (BioGRID) [PMID 33961781]; HMG20A (IntAct/BioGRID) [PMID 26186194, 28514442, 33961781]; HSPA9 (BioGRID/HPRD) [PMID 10510314]; HSPG2 (IntAct/BioGRID) [PMID 24509440, 33961781]; JUN (BIND) [PMID 15546613]; KDM1A (BioGRID) [PMID 26186194, 33961781]; KDM5A (BIND) [PMID 15949438]; KIR2DL2 (IntAct) [PMID 11432880]; KLHL7 (BioGRID) [PMID 33961781]; MCM5 (BIND) [PMID 16109380]; MED23 (BIND) [PMID 15893730]; MYC (BIND) [PMID 15944709]; NEDD8 (BioGRID) [PMID 33665565]; NRP1 (BIND/HPRD) [PMID 15695515]; ORC1 (BIND) [PMID 16109380]; ORC2 (BIND) [PMID 16109380]; ORC4 (BIND) [PMID 16109380]; PLCD3 (BioGRID) [PMID 33961781]; POLR2A (BIND) [PMID 15899964].
FGF1 interacts with POLR2D (BIND) [PMID 15893730]; PTX3 (BioGRID) [PMID 25912421]; RB1 (BIND) [PMID 15949438]; RBL2 (BIND) [PMID 15525513, 15949438]; RCOR1 (BioGRID) [PMID 26186194, 33961781]; RCOR3 (BioGRID) [PMID 26186194, 33961781]; RHOBTB1 (BIND) [PMID 15949438]; RPL7L1 (BioGRID) [PMID 33961781]; RPS2 (HPRD) [PMID 16263090]; S100A13 (BioGRID/HPRD) [PMID 9712836, 11432880]; SDC1 (BioGRID) [PMID 33961781]; SDC2 (IntAct/BioGRID) [PMID 26186194, 28514442]; SDC4 (IntAct/BioGRID) [PMID 26186194, 28514442, 33961781]; SRPK1 (IntAct) [PMID 23602568]; STAT5A (BIND) [PMID 15735688]; SUB1 (BIND) [PMID 15893730]; SYT1 (BioGRID/HPRD) [PMID 11432880]; TAF1 (BIND) [PMID 15899964]; TBP (BIND) [PMID 15893730]; TGFBR3 (IntAct/BioGRID) [PMID 26186194, 28514442, 33961781]; TRPV2 (IntAct) [PMID 29719613]; VBP1 (IntAct/BioGRID) [PMID 32296183].
FGF1 is in a complex with FGFR1 (CORUM) [PMID 15689573, 20422052]; ITGAV (CORUM) [PMID 18441324]; ITGB3 (CORUM) [PMID 18441324, 20422052].